Organism: Homo sapiens
Source: ChEA3 tissue library, retina
Content: genes co-expressed with the factor in samples of this tissue

Co-expressed genes (300):
RNF187, PINK1, ABHD8, UBE2M, CUEDC1, CLMB, AP1B1, ZNF787, STUB1, YJU2, ICMT, BORCS6, TPRG1L, LIN7B, RPS19BP1, TBC1D10A, ZDHHC5, DPP3, NUDC, GRINA, DTNBP1, PFKP, PMM1, KLC2, MARCHF9,
SNX21, CNP, SPAG7, C1orf122, RTBDN, EVI5L, WDTC1, SPEF1, FXR2, RIPOR1, IDI2, CDC34, ATP6V0C, AGPAT3, DDRGK1, RANGRF, ZFYVE28, DRD4, REEP6, MAP1LC3A, ZNF467, NAPA, CBX4, VOPP1, DEDD2,
C1QL1, VPS37C, SMIM29, TLE5, NRTN, TOB2, PDE6G, VPS4A, NME1-NME2, ESPN, PEX14, SPINK4, ZNF574, ASPHD2, IFI27L2, RDH8, SNPH, MRTFA, GRTP1, RDH12, COX4I1, SLC6A9, ATP6V0B, INAFM1, SNCB,
PRKCA, LBHD1, MYL4, ZER1, NDUFB10, GNAZ, TRNP1, TBC1D25, HK1, DNAJC5, TAFA3, TRAC, MT3, RPS15, SLC32A1, COX5B, CTBP2P8, TRBC2, C1QL2, RETREG3, SDHAF1, HCN1, PAQR4, PRKAR1B, DNTTIP1,
LRRC47, CABP4, FBXL15, PI4KB, HMOX2, CPNE6, SCAND1, SLC25A22, AP2A2, PCSK1N, ARR3, RTN4RL1, LDOC1, ST6GALNAC6, CHCHD10, COG7, TFPT, MEF2D, RASGRF1, RNF126, TCEA2, TUSC2, CDIP1, HAGH, ROGDI,
BACC1, FBXO31, AIP, RNF6, AMACR, GNAT1, RGS9BP, CAMK2G, BBOF1, LRTM1, KRI1, MAP4K1, GUCA1C, ADRB1, LRRC24, VDAC1, PIAS4, GET4, CEP170B, MARCHF2, ADIPOR1, ARID5A, AP3D1, ESRRB, KLHL11,
PPP1R3F, COPS7A, PIN1, ANKRD33, LGALSL, AURKAIP1, ATP5F1D, MYPOP, NDUFB9, DBNDD2, TRAJ49, CALY, CFC1, OTUD5, OSBP2, UQCR11, RP5-1187M17.10, NCDN, RHOT2, CHMP6, USP2, POLE4, SPRYD3, AANAT, SPACA9,
RNF19B, PLEKHB1, KDF1, DBP, ALKBH7, R3HDM4, SLC24A1, NUDT16L1, GNG13, DCXR, B4GAT1, COX7A1, SYNDIG1L, STAC2, C15orf61, LSM12P1, NR1D1, PACSIN2, MT1F, OPN1LW, C19orf81, RANBP3, ATG9A, ARFRP1, AK1,
ATP6V0A1, HCST, KIF3B, MFN2, IMPDH1, POLR2I, GOT1, ATP13A2, CIPC, OCEL1, ATG13, CLCNKA, CC2D1A, NXNL1, COPS9, TNFAIP1, ZNF771, PARD6A, TOM1L2, RP11-358N4.3, PRKCZ, CLSTN1, BID, SMIM45, FYCO1,
TMEM11, NIPAL3, CCDC124, ZNF385A, FBRS, ABCG4, EFR3A, ADD1, GAREM1, RPP25, GPR152, TCEAL3, PIERCE1, RP11-169I9.2, MKNK2, SMIM24, FEV, ADORA1, SLC39A5, NEURL1, GABRR1, SYNGR3, OR13J1, SUSD6, ALDOC,
ACOT7, MRAP, KAT5, RALY, MAK, UQCRQ, NECAB3, MOB2, F8A1, SAXO5, ESS2, AGT, PITPNM2, ASPDH, KCNJ14, DYM, ATXN1, NAA38, CD99L2, DDC, ALPL, ARL3, UBE2QL1, HCN2, PRPF6,
TCEAL6, LSM12, SLC45A1, MRPS7, TMEM59L, SART1, UBAC1, SYNGR1, ANKRD34A, TMCC2, PRCD, GUCA1A, PRRT1, DHDDS, BAD, OPN1MW3, STK32C, SLC35H1, RABAC1, NDUFS8, PACSIN1, PANK4, GLS2, TMEM138, SP2

Transcription factor: KLF16 (KLF transcription factor 16)
